ARID5B (AT-rich interaction domain 5B)
Homo sapiens, ChEA3 tissue library, ovary

Content: genes co-expressed with the factor in samples of this tissue

Co-expressed genes (300):
SGPL1, PARD6B, CXADR, PAFAH1B2, ACVR2A, C6orf62, NUDT19, MTPAP, IFITM1, ST3GAL1, CASP1, GLUL, BROX, RAP2B, RP11-320P11.1, RNF24, MPZL2, CARD16, S1PR2, BCL10, SPCS2, USP2, TOB1, SLX4IP, SLC25A3P1,
TMPRSS3, HCST, KLF10, CASP2, HLA-DRB2, ING3, CD9, MPZL3, SLC39A11, TSPYL1, B2M, TMEM179B, RBM7, FAM76A, FOLR1, KLK8, FAAH2, VWA5A, UCP2, TOR1AIP2, TMEM139, DPAGT1, TMEM35B, EDN1, CACUL1,
TSPAN7, C10orf95, DCUN1D3, FTL, RIN2, TMEM59, RP11-270C12.3, RP11-544M22.13, C11orf52, SUSD6, APOOL, SERPING1, PAN3, DOK5, PPP3CA, NCOA7, IRF9, IFIT3, SKIL, STK17B, RPL3P2, ZNF880, EFNA1, ELF3, SOX4,
PLAUR, RAB3D, CHP1, LY6G6C, CXCL10, NRBF2, SNX27, COQ10B, GBP2, KLK13, SEC22B, BIRC3, CTD-2583A14.9, USP4, FTLP1, PHACTR1, RNASE1, NDUFB2, SDHD, LAPTM4A, TMBIM6, COMMD6, NKX3-1, CNOT9, ZNF165,
TRAF3IP2, FRMD4B, DYNLRB2, TSTD1, EFNA5, FOXP1, AD000671.6, SENP5, DCP1A, PER2, VCAM1, DAAM1, PTEN, BLOC1S3, ABHD16A, RP1-72A23.3, TMED4, MAGEH1, PSENEN, YPEL5, KBTBD3, SERINC5, CNOT4, PNOC, PGM2L1,
DNALI1, FTLP17, IAH1, NFIA, DHRS3, IRF6, HLA-DMA, TMBIM4, MAP3K8, OSCP1, B3GNT7, MAK, LMBRD1, TMEM14A, PUM1, IQCK, MAPK1IP1L, ARLN, UBE2D4, DAZAP2, RP11-467J12.4, RP11-217O12.1, ETV3, C4BPAP2, KIAA0040,
HMGCL, LCP1, IL1RN, CDR2L, CDC42, RP11-762I7.5, TMEM33, RPS19, SPCS2P4, TPI1, IFITM2, SLC30A7, IFNAR1, POLR1C, TBL1XR1, ZBTB43, NMI, SMIM22, SCP2, TM4SF1, CTTN, CFAP126, NPC2, RO60, CLDN25,
GPBP1L1, RP11-1035H13.3, OSER1, LGALS17A, RPL21P33, MLF1, RCHY1, IFI27, IFITM3, PPP1CB, STMP1, CD164, CXCL17, RP11-403B2.10, PSME2, GALM, CCL11, EMP2, UQCR10, EXPH5, PRPF38A, CFI, RPL7P51, ABI1, RNF168,
MT1F, IMMP2L, SHOC2, NDUFC2-KCTD14, CCL7, LAMTOR2, NAMPTP1, SP110, RUBCN, DEDD, VAMP8, UBE2B, NT5DC3, GPRC5A, RP11-972L6.2, C1orf162, TRAF6, CRIPT, UBE2L6, RBM48, S100A7, MIER1, LNX1, PPCS, ELF1,
TFAP2C, GNL2, ITGB8, ZNF331, ZNF600, RWDD2B, METTL18, SELENBP1, ZNF16, KLK6, BLNK, RPL18AP15, TMEM258, SLPI, RP11-115A15.2, MEA1, RPL7P55, TMEM254, TMPRSS4, EGFL6, SERF2, ZNF649, RPL7P19, MAP3K13, GSTK1,
FAM114A1, RP11-500M8.7, TMEM60, S100A11, RP11-65B7.2, RPP21, GZMK, RAB7B, PIGT, IKZF5, RBM8A, NR4A2, DERL2, SEC23B, SMPDL3B, FMC1, PSMB9, ADIRF, BET1P1, TMEM50B, RC3H1, TTC39C, NME5, NDUFA6, COMMD3,
IGKV1D-8, PDZK1IP1, PHKG1, MEAF6, TNFAIP6, HLA-DQA2, TRDV3, CYSTM1, CLDN10, HARBI1, RP11-16E23.4, PLSCR1, ATP6V1F, OST4, UTP11, PLPP5, FTLP3, AIF1, CCDC126, RPL32P1, LAP3, THYN1, RP11-289K10.1, CXCL3, PSMB8
